Organism: Homo sapiens
Source: Harmonizome dataset CCLE Cell Line Gene Mutation Profiles
Set type: cell line
Association: gene-cell line associations by mutation of gene in cell line
Measurement: gene mutation by hybrid capture sequencing

Genes (525):
AAK1 ABCA3 ABL2 ACACA ACVR2A ADAM10 ADAM12 ADAM17 ADAM18 ADAM22 ADAM28 ADAM32 ADAMTS18 ADAMTS19 ADAMTS20 ADGRB1 ADGRB3 ADGRG4 ADK AFF3 AGAP2 AIFM3 AKAP12 AKAP6 AKAP9
AKT3 ALPK2 ALPK3 APBB1IP APC AR ARFGEF1 ARHGAP26 ASTN1 ATF2 ATM ATP10A ATP13A5 ATR ATRX AURKC BCL2L1 BCL6 BIRC6 BLK BLNK BMF BMI1 BMP2K BMPR1A
BMPR1B BRAF BRCA1 BRCA2 BRD2 BRD3 BUB1 BUB1B CACNA1F CACNB2 CAD CAMK4 CASP1 CATSPERB CBL CCDC170 CCDC6 CCR4 CCR5 CD160 CD40 CD44 CDC25C CDC42BPA CDC42BPB
CDC42BPG CDC73 CDH1 CDH2 CDH3 CDK12 CDK17 CDK19 CDK8 CDKL2 CDKL3 CEP43 CHD5 CHD8 CHIC2 CHL1 CIT CLK1 CLP1 CLTC CLTCL1 CNTN5 CNTRL COL1A1 COPS5
CPAMD8 CREBBP CSF1R CSMD3 CSNK2A1 CSNK2A2 CTLA4 CTNNA2 CTSL CTSV CUBN CYP1A2 CYP1B1 CYP27B1 DBN1 DCLK1 DCLK2 DDR1 DDX1 DDX10 DFFB DGKB DICER1 DIP2C DLC1
DNAH8 DOCK3 DRD2 DST DSTYK DYRK1A EDNRA EDNRB EHBP1 EIF2AK2 EIF2AK4 EIF3A EIF3H EIF4G1 EIF5A2 EML4 EP300 EPHA10 EPHA4 EPHA5 EPHA6 EPHA8 EPHB1 EPHB2 EPHB3
EPHB4 EPHB6 EPS15 ERBB4 ERC1 ERCC2 ERCC3 ERCC4 ESR1 ETV1 ETV5 EXT2 F12 F8 FANCC FANCI FANCM FBN1 FBXO43 FBXW7 FGF20 FGR FLNC FLT3 FLT4
FMN2 FN1 FNBP1 FRK FYN FZD1 GAK GAS7 GCK GCNT2 GHR GLI3 GLYAT GLYATL2 GNAQ GNAS GNRH1 GPHN GPR87 GRIA3 GRIK1 GRIN2A GRIN2B GSDME GUCY2C
HAPLN1 HDAC3 HERC2 HGF HIP1 HIPK2 HMGA2 HNRNPH1 HOXC11 HSP90B1 IFNG IKBKB IKZF3 IL17RD IL1B IL1R1 IL1RAP ILK INHBA INPP4B INSRR IRAK3 ITGB4 ITGB8 ITK
ITPR1 ITPR2 JAK2 KAT6A KAT6B KDM5A KDR KIAA1549 KLK3 KLK7 KMT2A KMT2C KNL1 KSR2 LAMA1 LATS1 LDHA LDLR LETM2 LGR5 LIFR LMTK2 LRGUK LRP1 LRP1B
LRP2 LRRK1 LRRK2 MAML2 MAML3 MAP2K3 MAP2K6 MAP3K1 MAP3K12 MAP3K14 MAP3K21 MAP3K4 MAP3K8 MAP3K9 MAP4K5 MAPK14 MAPK4 MAPK6 MAPK8IP2 MAPKAPK5 MAPKBP1 MARK2 MCF2 MDM2 MDM4
MECOM MET MGA MLF1 MLLT3 MMP8 MMP9 MN1 MOK MPL MSH3 MSH5 MSH6 MSI2 MSMB MTOR MUSK MYH1 MYH10 MYH9 MYLK MYLK2 MYO18B MYO3A MYO3B
MYT1 N4BP2 NACA NAV3 NCAM1 NCOA3 NEDD9 NEK1 NEK11 NEK3 NEK4 NEK5 NEK6 NEK9 NEXMIF NF1 NFIA NIN NIPBL NLK NLRP3 NOS2 NOTCH2 NOTCH4 NOVA1
NPAP1 NPAT NPR1 NR1H2 NR2F1 NR4A3 NRAS NSD2 NSD3 NTRK1 NTRK3 NUMA1 NUP98 OBSCN OMG OR4E2 OSR1 OXSR1 P2RX7 PABPN1 PAK1 PAK5 PAPPA PARP9 PCDH15
PCM1 PCNA PDE4DIP PDGFRA PDGFRB PEAK1 PGR PHF3 PHIP PHOX2B PI4KA PIGU PIK3C2A PIK3C2G PIK3C3 PIK3CA PIK3CB PIK3CD PIK3CG PIK3R1 PIK3R4 PIKFYVE PKHD1 PLD1 PLK2
PLPP5 PML PMS2 PPP1R3A PPP3CB PRDM16 PREX2 PRKAA2 PRKACB PRKCA PRKCB PRKCI PRKD1 PRKD3 PRKDC PRKG1 PRP4K PSIP1 PTCH2 PTEN PTGS2 PTK2 PTPN11 PTPN22 PTPRT
PTPRU PXDN PXK RAD50 RAG1 RALBP1 RANBP17 RAPGEF2 RASGRF2 RBBP8 RBL1 RBM15 RECQL4 RGS22 RHPN2 RIF1 RIMS2 RIPK1 RNASEL ROBO1 ROBO2 ROCK1 ROCK2 ROR1 ROR2
RPN1 RPS6KA1 RPS6KA5 RPS6KC1 RPS6KL1 RUNX2 SACS SCYL2 SEMA5B SFPQ SGK3 SHC1 SIRAL2 SIX4 SLC45A3 SLK SMAD2 SMAD3 SMC2 SMG1 SMO SMURF2 SNRK SNX19 SORL1
SOS1 SPEN SPTAN1 SRF SS18 STAR STK10 STK17B STK25 STK31 STK36 STRADA SULF1 TAF1L TAOK1 TAOK3 TCF21 TEC TENM1 TERT TET1 TFG TG TGFBR1 TGFBR2
THRAP3 TLK1 TLR7 TLR9 TNFRSF17 TNFRSF1A TNIK TNN TOP2A TOPBP1 TOX TP53 TP53BP1 TP53RK TPH1 TPO TPR TRIM36 TRIM37 TRIM42 TRIO TRIP11 TRPM6 TRPS1 TRRAP
TSC1 TSSK1B TTN TUFT1 TWF1 UBR5 UHMK1 ULK2 ULK4 UNC13C URB2 VEGFC VPS13B VRK1 WDHD1 WIF1 WNK1 WNK3 XPO4 ZAP70 ZBTB16 ZFP69B ZNF217 ZNF331 ZNF521

Gene set: HT115
Human colon carcinoma cell line. (BRENDA Tissue and Enzyme Source Ontology, BTO_0003460)
